GO term: clathrin-coated vesicle cargo loading
Species: Arabidopsis thaliana
Database: Gene Ontology annotations
Description: Formation of a macromolecular complex between the cytoplasmic coat proteins on clathrin-coated vesicles and proteins and/or lipoproteins that are going to be transported by a vesicle.
Identifier: GO:0035652
Synonyms: cargo loading into clathrin-coated vesicle
Parent terms: is a vesicle cargo loading
Child terms with annotated genes: clathrin-coated vesicle cargo loading, AP-1-mediated (1)
Aspect: biological process
Evidence codes: IBA biological aspect of ancestor; IMP mutant phenotype

Genes annotated directly (2):
- AT3G16270 (ENTH/VHS family protein): involved in, IMP PMID:23771894
- AGD5 (ARF-GAP domain 5): involved in, IMP PMID:23771894; IBA

Further genes annotated to more specific terms (1):
- HAP13 (Clathrin adaptor complexes medium subunit family protein)
